familial Mediterranean fever
Homo sapiens, Rat Genome Database disease ontology annotations

An autoinflammatory disease characterized by recurrent episodes of fever and acute inflammation of the membranes lining the abdomen, joints and lungs; that has material basis in mutations in the MEFV gene, which encodes the protein pyrin.

Identifier: DOID:2987
Synonyms: benign paroxysmal peritonitis; Familial Paroxysmal Polyserositis; FAMILIAL PERIODIC FEVER; FMF; Periodic Disease; periodic diseases
Parent terms: is a autosomal genetic disease; is a Hereditary Autoinflammatory Diseases
Child terms with annotated genes: Familial Mediterranean Fever, Autosomal Dominant (2)
Evidence codes: EXP inferred from experiment; IAGP association of genotype and phenotype; IDA direct assay; IEP expression pattern; ISO sequence orthology; ISS sequence or structural similarity

Genes annotated directly (21):
- ABCB1 (ATP binding cassette subfamily B member 1): susceptibility, IAGP PMID:24773260 | treatment, IAGP PMID:17610314
- ACE (angiotensin I converting enzyme): susceptibility, IAGP PMID:24680475
- ADIPOQ (adiponectin, C1Q and collagen domain containing): IEP PMID:20518740
- CAT (catalase): disease progression, IEP PMID:22135646
- CYP3A4 (cytochrome P450 family 3 subfamily A member 4): sexual dimorphism, IAGP PMID:23408444
- F2 (coagulation factor II, thrombin): IEP PMID:16721492
- HAS2 (hyaluronan synthase 2): ISO from OMIA PMID:1606750
- IGF1 (insulin like growth factor 1): disease progression, IEP PMID:21428190
- IL18 (interleukin 18): IEP PMID:16273770
- IL1B (interleukin 1 beta): IEP PMID:22384525
- IL6 (interleukin 6): IEP PMID:20518740
- INF2 (inverted formin 2): IAGP from ClinVar
- LOC126862264: IAGP from ClinVar PMID:10024914; IAGP from ClinVar PMID:10225357; IAGP from ClinVar PMID:10364520
- LPA (lipoprotein(a)): IEP PMID:20124324
- MEFV (MEFV innate immunity regulator, pyrin): EXP from CTD PMID:15805719; IAGP from ClinVar; IAGP from OMIM; 55 more
- MTHFR (methylenetetrahydrofolate reductase): susceptibility, IAGP PMID:28543752
- NOD2 (nucleotide binding oligomerization domain containing 2): severity, IAGP PMID:22244368
- POMC (proopiomelanocortin): IDA PMID:21428190
- SERPINE1 (serpin family E member 1): susceptibility, IAGP PMID:22736074
- THBD (thrombomodulin): IEP PMID:17067436
- TLR4 (toll like receptor 4): susceptibility, IAGP PMID:19445990

Shown not to apply (1):
- ABCB1 : no association, IAGP PMID:23408444
